# histone H3K23ac reader activity

Organism: Mus musculus
Source: Gene Ontology annotations
Aspect: molecular function
Evidence codes: IEA electronic annotation; ISO sequence orthology; ISS sequence or structural similarity

A histone reader that recognizes a histone H3 acetylated at lysine 23.

Genes annotated directly (1):
- Trim24 (tripartite motif-containing 24): enables, ISS; IEA; ISO

Identifier: GO:0140118
Parent terms: is a histone H3 reader activity
